GO term: saccharopine dehydrogenase activity
Species: Sus scrofa
Database: Gene Ontology annotations
Description: Catalysis of the cleavage of N6-(L-1,3-dicarboxypropyl)-L-lysine to release an amino acid (lysine or glutamate), with the concomitant reduction of an electron acceptor.
Identifier: GO:0004753
Parent terms: is a oxidoreductase activity, acting on the CH-NH group of donors, NAD or NADP as acceptor
Child terms with annotated genes: saccharopine dehydrogenase (NADP+, L-lysine-forming) activity (1); saccharopine dehydrogenase (NAD+, L-glutamate-forming) activity (1)
Aspect: molecular function
Evidence codes: IBA biological aspect of ancestor

Genes annotated directly (1):
- AASS (aminoadipate-semialdehyde synthase): enables, IBA
